Compounds and their targets, Probes & Drugs
Organism: Homo sapiens
Each line gives the genes, then the name.

FGFR1 (covalent; biochemical pActivity 6.91) -> PD235389
FGFR1 (covalent; biochemical pActivity 6.93) -> PD235390
FGFR1 (covalent; biochemical pActivity 6.95) -> PD235397
FGFR1 (covalent; biochemical pActivity 6.97) -> PD235391
FGFR1 (covalent; biochemical pActivity 6.98); FGFR4 (covalent) -> PD168825
FGFR1 (covalent; biochemical pActivity 6.99) -> PD235398
FGFR1 (covalent; biochemical pActivity 7.07) -> PD235399
FGFR1 (covalent; biochemical pActivity 7.17) -> PD235388
FGFR1 (covalent; biochemical pActivity 7.4) -> PD235403
FGFR1 (covalent; biochemical pActivity 7.49) -> PD235402
FGFR1 (covalent; biochemical pActivity 7.51); FGFR2 (biochemical pActivity 8.1) -> PD168840
FGFR1 (covalent; biochemical pActivity 7.56) -> PD235393
FGFR1 (covalent; biochemical pActivity 7.6) -> PD235394
FGFR1 (covalent; biochemical pActivity 7.62) -> PD137349
FGFR1 (covalent; biochemical pActivity 7.63) -> PD235404
FGFR1 (covalent; biochemical pActivity 7.66) -> PD235395
FGFR1 (covalent; biochemical pActivity 7.88) -> PD235405
FGFR1 (covalent; biochemical pActivity 7.89) -> PD137359
FGFR1 (covalent; biochemical pActivity 7.92) -> PD137346
FGFR1 (covalent; biochemical pActivity 7.94) -> PD137345
FGFR1 (covalent; biochemical pActivity 7.97) -> PD137335
FGFR1 (covalent; biochemical pActivity 8.03) -> PD137357
FGFR1 (covalent; biochemical pActivity 8.05); FGFR4 (covalent; biochemical pActivity 7.19) -> PD168824
FGFR1 (covalent; biochemical pActivity 8.11) -> PD235408
FGFR1 (covalent; biochemical pActivity 8.14); FGFR4 (covalent; biochemical pActivity 6.5) -> PD168815
FGFR1 (covalent; biochemical pActivity 8.17) -> PD235407
FGFR1 (covalent; biochemical pActivity 8.19) -> PD235387
FGFR1 (covalent; biochemical pActivity 8.19) -> PD235401
FGFR1 (covalent; biochemical pActivity 8.28) -> PD137351
FGFR1 (covalent; biochemical pActivity 8.3); FGFR2 (cellular pActivity 8.92) -> PD137361
FGFR1 (covalent; biochemical pActivity 8.33) -> PD137356
FGFR1 (covalent; biochemical pActivity 8.34) -> PD137331
FGFR1 (covalent; biochemical pActivity 8.37) -> PD137360
FGFR1 (covalent; biochemical pActivity 8.39) -> PD137348
FGFR1 (covalent; biochemical pActivity 8.41) -> PD235392
FGFR1 (covalent; biochemical pActivity 8.43); FGFR2 (cellular pActivity 8.66) -> PD137355
FGFR1 (covalent; biochemical pActivity 8.45) -> PD137341
FGFR1 (covalent; biochemical pActivity 8.45); KCNH2 (covalent) -> PD135501
FGFR1 (covalent; biochemical pActivity 8.46) -> PD137354
FGFR1 (covalent; biochemical pActivity 8.46); KCNH2 (covalent) -> PD135348
